response to insulin-like growth factor stimulus
Gallus gallus, Gene Ontology annotations

Any process that results in a change in state or activity of a cell or an organism (in terms of movement, secretion, enzyme production, gene expression, etc.) as a result of an insulin-like growth factor stimulus.

Identifier: GO:1990418
Parent terms: is a response to hormone
Aspect: biological process
Evidence codes: IDA direct assay

Genes annotated directly (1):
- IGF1 (insulin like growth factor 1): involved in, IDA PMID:9568376
